Gene list: H3K27ac_H1 BMP4 Derived Mesendoderm Cultured Cells
Species: Homo sapiens
Database: Harmonizome dataset Roadmap Epigenomics Histone Modification Site Profiles
Set type: histone modification site profile
Association: gene-histone modification site profile associations by modification of histone near gene in cell or tissue
Measurement: histone DNA-binding by ChIP-seq

Genes (2164):
ERCC6, BACE2, API5, ODF4, FBXO45, AP1M1, MIR3655, MORF4L1, MIR933, APPL1, CCDC12, GMNN, NECAP2, ORC1, CCDC59, NADK2, CTSO, LINC00102, PCDH20, MLLT6, CROCC, MYO9B, EEF1AKMT3, F2RL2, ATP11A,
MCCD1, ARIH2, NDUFA12, C2orf69, CACTIN-AS1, ANAPC13, MRPS14, PARP2, MAGOHB, GRWD1, GDAP2, S1PR3, IFNK, NRAS, PCDHGA11, ESD, CLDN15, IFT88, FIGNL1, FBN1, FARS2, UQCC6, INPPL1, GPATCH2, CISD3,
PCDH17, FKBP7, PITRM1, KANSL1L, KAT8, NTMT2, MED7, ADCY3, PLK1, KIF4A, MIPOL1, KLHDC4, CEP83, AMDHD1, HEXA-AS1, ADAMTS6, FOXF1, IFI27L2, MIEF2, CREB3L3, NAA60, E2F7, MPZL3, CARINH, PIGT,
ERBIN, FNIP2, TMEM250, EFNA1, MAF1, ATP13A2, MIR1205, PELO, GSTA2, PCDHB8, CDC40, ACSL4, GAD1, CCDC121, CIP2A, C10orf88, DNAJB1, ATAD2B, MKI67, BAZ1B, EDC3, CCDC88A, GALC, CTDSPL2, CNOT6L,
CRNN, ARHGAP21, ATF2, ERAP2, GSTA4, IDNK, DYNC2LI1, DNAH3, ARSJ, HERC1, NUP85, HELB, PEX13, AP4B1, ABCD3, GSTP1, CADM2, PDZD8, NUP54, DORIP1, PHF10, COMMD6, ANAPC2, MTMR2, EEFSEC,
EIF6, PLAT, SANBR, IRAK1BP1, KDM3B, EGFEM1P, HILPDA, MAP1S, KCNT2, PDHA1, CLCN2, HARS1, LOC284009, KLF15, EDA2R, DPM3, CDK19, ADAT2, LINC00261, BLOC1S2, CLVS2, CC2D2B, FBXO3, HPF1, TRIR,
EXO1, BORCS8, BMS1P4, MIA3, SMIM26, HARS2, CACTIN, MED30, P3H2, ACOT1, BUB3, DCP1A, LCA5, NAP1L2, IMMP1L, LIAT1, ATP6V1E1, AP1G1, EBP, MGME1, COPG2, BTD, ELP1, OTUD4, MAPKAPK5,
AHCTF1, MRTFA, PSMA3-AS1, DNM1L, MVB12A, ATG4C, BACC1, GPATCH3, ADGRL1, CEP164, AGBL2, GALNT8, ORC3, MATCAP2, MKNK1, PAFAH1B3, FAM76A, B4GALT3, CDIPT, GCLM, FERMT3, CDK7, ARMC10, ALYREF, GPX1,
HSPE1-MOB4, LOC100130987, OPA3, LINC00488, CCNG2, GPER1, NOL3, CORO1C, ATP6V0D1, DDX3X, CDKAL1, ALDH6A1, BBS12, ASPM, LOC440600, MIR4270, AFTPH, LOC100128531, JRKL, FSAF1, JMJD4, DENND10P1, NIF3L1, DNAJB5, DNAJB9,
H3C6, GRPEL1, CDC42BPB, MRPL18, MRPS31, METTL1, IVD, INTS2, H3C7, ARL1, EMP2, KIF27, CCDC134, PIN4, NHLRC2, FTCD, LINC00313, ACYP2, METTL6, FMC1, MIR564, CDC7, KLHL22, PKN2, MZT2A,
MOB1B, KLHL32, ATP6V1C1, LEPR, ALG10B, MUSTN1, PARL, FBXO47, DZIP3, TOP6BL, INPP5E, DGAT2, HMBOX1, NSMCE4A, NSMCE3, HEMK2, EFS, CETN3, CNTN4, P3H4, BBS9, C20orf96, KAT6A, GUF1, ATP9B,
ELL2, MTF2, B4GALT2, ABCA7, HBP1, KCNK12, HRG, DUSP6, PCDHB2, CPNE2, CD40, CCDC69, LLGL2, CNOT10, HSP90B1, LOC646762, CDK13, DIS3, LDOC1, CCNE2, NMUR1, MARK1, BLOC1S3, PICK1, IFT52,
GANAB, HEXD, PGRMC1, NAPA, GTF3C1, FAM89B, GADD45G, CYP2E1, CWC15, CATSPER4, ACTL10, MAML1, GSTO2, ODF2, HPD, MAP2K2, CIRSR, DEGS1, LOC440117, GOT1, NCLN, GANC, EBAG9, COA8, DNAJC17,
BCS1L, HS2ST1, FKBP8, COMT, MRPS33, MTOR, CNOT11, FAM162A, AAR2, CDIN1, DNAJC27-AS1, MIR636, GCC2, PLEKHH1, GCFC2, CAMSAP2, COG5, LRRC49, ADGRD1, ABI2, ABHD17C, PRXL2C, MIR346, MYCBP, IRS4,
CABIN1, DAG1, GJC1, CEP162, IPO13, MED13, MOSPD1, LOC145783, MAP3K3, GPT, MIR4521, DHX38, PI4KB, C1orf52, EMC10, C21orf91, FAM86DP, BRF2, KLHL12, CASP8AP2, ACBD5, MACROD1, MTERF3, ACAP1, MAN1A2,
LNPK, MIR595, GOLGA3, ABHD6, KHSRP, PAPOLG, CHMP1A, CDV3, MSL3, OR1L8, NRCAM, ADD2, FBXL19, MPST, CBLL1, EEF1AKMT2, HTR7, PIGU, PIAS3, KLHL18, BTBD8, ANLN, PACRGL, EXOSC10, CASK,
ACAD10, CDH11, METTL25, MTX3, SACK1B, NDUFAF6, MIR3652, HSPA12B, CATSPERG, ARHGEF40, MED14, PLOD3, DHX35, KNL1, PABPC4L, PLEKHM3, LYSMD1, C2orf68, BRAP, BCL2L12, NISCH, CYP4V2, AARSD1, DXO, HFM1,
HACL2, CCDC171, KDSR, EMC3, FEM1A, EMC8, CNOT1, NAA40, DHRS4L1, CNTLN, MIR553, ADAM17, CEP76, LAMA2, NDUFA13, FAM107A, AKAP17A, DDX52, MAU2, DONSON, C16orf46, FBXW4, ATP5F1E, CTSK, KDM5C,
CLASRP, ARHGEF16, KIF15, ARL2, CLHC1, MPLKIP, PKNOX2, LRRIQ3, PAK2, MIR302B, FZD5, GOLPH3, NT5DC2, NR2F6, BDNF-AS, KCTD13, BLTP2, SIRAL2, MGAT1, HUS1, ACY1, ALMS1, BAMBI, CCNDBP1, PGBD2,
SLC49A3, DNAJC18, NDUFS4, CUL2, CWF19L2, MINDY2, LIN7B, NIN, JPH2, MORN1, PEX5, ATOX1, MAP3K13, NIBAN2, LPCAT2, CDK8, PHKA2, PCSK5, GPC1, APAF1, MIR1538, MIR320A, PGM2, CFAP36, ATP5MG,
ATP6V1G1, FBXO24, NANS, CREG1, OGFOD3, CDK16, DPM2, CCDC28A, FSD1L, PCBP1, LAMC2, DIPK1A, FDX2, LMBR1, ELAC2, LAMC1, BLVRB, CEP170, NXF1, EPCIP, ARMC8, HNRNPA2B1, ACTR2, EIF1AY, TASOR,
BRD10, DESI1, DNTTIP2, C6orf120, METTL2B, PGM2L1, IFT57, MRPS18C, MIEF1, LRRC28, KLHDC10, MMAB, ACTN3, PEX26, ELP3, BTBD1, GSPT2, CCDC82, NRDE2, BRAF, ARK2N, DDIAS, TEDC1, DENND5B, FPGT,
HIPK3, ARMCX1, ARHGAP1, ALKBH8, EIF3D, ARHGAP27, PDAP1, COX4I1, PLA2G4D, CARMIL3, GEMIN8, CLNS1A, INO80, AVEN, DENND10, MAPK1IP1L, FAM86C2P, CD37, ARMCX5-GPRASP2, CCDC159, CEBPD, LOC646903, H2BC18, MYL7, PAPLN,
PCNX4, NOL7, DCUN1D2, KIAA0586, CFAP90, IP6K2, CEP112, GLIPR1L2, HIP1R, LOC285074, CLCC1, LOC728613, ARMC2, BIN3, FZD7, MED22, MIR4478, HECA, BRCA2, ILKAP, PACS2, KIAA1549L, APPBP2, MPP4, PHKG2,
LINC02872, PCM1, OGT, CWF19L1, MIR1248, DNAJC30, MTIF2, FAM91A1, FZD1, OSBPL7, EVI5, NEK1, HS3ST4, FOXO1, METAP1, MTRF1L, HNRNPA0, LOC257396, IDH3B, AK3, FABP7, PBDC1, NDUFA9, COPRS, CREBRF,
KGD4, MMP16, NFX1, CEP57, MRPL19, DDX12P, OXR1, LPAR4, KDF1, INTS10, LRRC27, RELCH, KLC1, FAM135A, GEM, DNAJC24, PEX6, RETREG3, ECE2, MSANTD2, C5orf22, PARP8, KMT2C, ENGASE, ANKRD13C,
IER3IP1, DCAF11, FNIP1, PHF20L1, CPSF6, PAPSS2, FHIP1A, GMPS, C9orf43, LYRM7, PDP1, DENND4A, DCDC1, CORO1B, MSL2, MEF2A, CDC27, BTN2A3P, LINC00115, AKAP13, HSPH1, HOMER1, C1orf220, CORT, BEST1,
CLDN19, TRMO, FLCN, HAUS8, MIR3913-2, LHX1, NEK4, EHMT1, LOC644838, MPHOSPH8, MICOS10, AKT1S1, HMGXB3, FNTA, CNOT4, CDC23, AP5Z1, CDCA5, MLX, GHITM, DDX6, ABHD8, ANAPC11, CSF2, LOC100289361,
MEGF6, AP4E1, MTX2, MIR31HG, MRPS21, CIB1, CHAMP1, BABAM2, FAM168B, CAB39L, BRSK2, PDSS2, ARPC3, PDSS1, LOC644656, LOC100507250, GPN3, COPS2, MSL1, OAZ3, ARL2BP, DCTPP1, ARID1B, IGFL1, MIR545,
CALHM4, DHFR, CCT6B, C17orf58, CADPS2, EXD1, BBS1, APIP, DKC1, PCLO, HMCES, KIF5A, NMNAT1, CLGN, IP6K1, CNBP, ATP5F1A, ATP8B4, MYOM1, CHMP4C, MIR4783, CDH5, PCDHB13, LSM6, DCAF10,
MEA1, CDKN1B, CHMP2B, GGNBP1, METTL18, NDUFS6, SNU13, NBAS, CHPT1, CYP20A1, MRPL50, DOCK9, GRINA, ELN, HNMT, ALG2, ACP6, RIPOR3, PGAM1, EFCAB7, LRP5, LOXL2, B4GALT7, ANKHD1, MSX1,
NECAB3, GOSR1, CEP152, DUSP18, GIN1, HERC6, BOP1, GCNT2, AP3S2, FRZB, MIR4781, DNAH14, EEF2K, CYB5R3, PKHD1L1, C1QL4, GPHA2, PHF20, ARL6, PDCL3, NAPRT, MBOAT2, IARS2, FBXL6, ANKRD13A,
AMER1, LSR, ERV3-1, PKM, ARSI, CENPQ, MPV17L2, CHCHD2, CNPY3, B3GAT3, ELP4, ISYNA1, GRIPAP1, KLF13, CYBC1, KIF9, AIP, NSUN7, ARPC4-TTLL3, LOC100190940, MKS1, PI4KA, APOLD1, CYTOR, PDGFD,
FCHSD2, CARD9, GNG12, CIAPIN1, MFSD8, BACH1, ARID4A, ABHD18, NGLY1, FBXL5, CIAO2B, CEP63, LEPROT, FREM2, PCLAF, COQ7, PANX2, CRPPA, LLGL1, LACRT, IRAG1-AS1, COX6B2, NCAPH, MYO1E, MIR27B,
ATP5ME, HNF4A, DSCC1, CCNYL1, FOXN2, ATPAF1, COG2, BTG1, NF1, ACD, ERCC5, FAM218A, HNRNPU, METTL17, CCNF, FRYL, MIR4442, PIGP, PEMT, MPHOSPH10, LIMK2, AGPAT2, DKFZP434A062, JAK1, DHRSX,
MIR24-1, MBD3, BRWD1-AS1, MICOS10-NBL1, NOP58, CNN1, CALU, LIN7A, CHST11, NT5DC3, GHRLOS, PLEKHF2, MYO1D, EMC7, LRP11, EXOC2, MIR3124, CDCA7L, APOA5, ARL15, NVL, CMTR2, CLTA, FUBP3, ANKIB1,
ATP5MC2, GLE1, H3C2, FAM117B, ARL4A, PEF1, ALAS1, ECM1, MAGEH1, LRRFIP2, CTCF, DCAF4, P2RX4, SHLD1, FBXO7, EID3, FAT4, B9D2, GTF2F1, CASTOR1, FAM229B, NPM1, CLP1, LOC284865, NHSL1-AS1,
MRPL15, EIF2D, MEGF9, KBTBD2, DNAJC27, ATM, PAM16, CDR2, C6orf89, LPXN, NDE1, HLCS, NFKBIE, ATG14, MIR26A1, ATG16L2, FBXO42, ATP6V1G2, PKD1L1, EXOC8, HIBADH, MFN2, MTA2, MED11, MIR433,
ADCK1, AP1AR, ATG13, ASB8, MAP2K7, ERAL1, ARFRP1, ARF4, C15orf40, CCDC38, C1orf53, ACSF2, ACOT13, ADCY4, CAMKMT, MIR4727, DNPEP, CARNMT1, LOC439994, MIR4482, LOC389247, CMTM4, MEGF8, CMC1, INPP5D,
KANK1, C10orf71, CACNA2D1, C11orf71, ATP5PF, ZFTRAF1, ANKRD17, ABHD17A, LOC100270746, FAM53C, ARL16, PRDM10-DT, FAM86EP, KIF25, EXOG, LY6K, ARPC1A, CCDC6, RBIS, LINC01618, FCMR, LINC00207, MBTPS1, CAD, MIR423,
KCNG3, GYS2, LXN, HMGN5, MPC1, CNOT3, GPSM2, CDC25A, CERS6, RIOX1, FBXW2, CFDP1, LINC02878, GTF2B, PHAF1, CDK11B, GTPBP4, CCDC43, ATRX, MMUT, CAPN7, ANKFN1, LNX2, MKNK2, CPN2,
GAB1, GLG1, FIBP, MICU2, KIAA1143, COPS4, CEP43, DDX50, NDUFS3, MRPL39, ANKRD40, GPI, MIR4770, KCNK1, COX18, CHCHD7, NFAT5, PIGF, FAM8A1, ENPP5, KDM8, MSTO2P, DEFB119, COMMD10, KRIT1,
IGFBP1, MRPL16, EMILIN2, FAM50A, C2orf42, LAMTOR3, COQ2, CENPF, MYH10, LOC100289511, AARS2, CEP41, FAM120B, LOC100507462, KIF13A, BMS1, ADIPOR2, HCFC2, HNRNPD, CCDC62, MAMSTR, EFNA5, FLYWCH2, L2HGDH, COQ10B,
CKM, DIPK2A, LCORL, CD164, APOL6, CTR9, MED18, CREBZF, CWC25, COX7A2L, EP300, FBXO21, MIR132, CBY1, ATOSA, GCH1, MMACHC, DUS4L, BORCS8-MEF2B, KPNA5, MEX3B, KLF2, EHD3, IMPA1, NOL8,
ENAH, APEX2, MBD5, PGAP1, MRPL43, DCTN4, PACS1, IGF2BP1, MEMO1, MORC3, MIR1281, PLD1, LOC100129518, PLEKHF1, IK, RIDA, STMP1, CAP2, CBLN3, NMD3, CHCHD5, BLZF1, MTRF1, KCTD18, LGALS1,
COQ9, ATP2A1, FCSK, ERGIC2, PITPNA, MGC16275, CRYBB2P1, CHMP3, MON2, GPR161, CYTH2, PEX11G, ELL, KRABD4, HEXIM2, DENND2C, NAGA, HECTD4, CRTC1, GSTM3, ANKRD49, LIPT1, LAMTOR5, SLC67A2, ASAP3,
APOM, MIR3178, LOC100131564, FBXO38, GLTPD2, CHSY3, H2BC5, FAAP24, HAX1, DMAC2L, GDF3, SLC49A4, NUCLEOLIN, MIR3913-1, FAM204A, ERG28, MDH1B, LRIG2, ITGAX, FAM156A, C11orf24, EPS8L2, MVD, FANCC, MAD1L1,
INAFM1, ATP8B1, EYA1, CSAD, CDH3, ASNS, LARP4, NDUFS2, DBR1, CNPY4, LANCL2, EOMES, PALM2AKAP2, MCFD2, MIR329-1, CDK5R2, MAP2K5, ABL2, CDC42SE2, BBS7, LOC100506083, DMAP1, MIS18A, DNTTIP1, MVK,
ACYP1, CFAP206, MTHFD2L, GRTP1, MRPS2, CFAP61, ATP11B, LOC100130451, INIP, GH2, AURKAIP1, MRPL52, CCDC66, CALCRL, EIF2B2, ALG10, MDS2, DYNC1I2, NDUFB9, MRPL9, ATP5MC3, ALG12, GABPB1, ING2, DSE,
DISC1, MIR521-1, PRORP, CA13, ITGB3BP, NDEL1, HCG25, MIR4736, COPG1, EVX1, BRPF1, NCOR1, ANKRD9, OLA1, DPY19L2, IZUMO1, GLYR1, CCNT1, YJU2, MRPL38, ACOX1, EIF2A, LOC389705, MMAA, DHTKD1,
BBS2, NCBP1, IST1, VCF2, CCDC22, NUP88, GABRP, HECTD1, LRWD1, MIR1915, PDXP, CCDC83, MIR3661, PGGT1B, H2BC21, DNAJC28, ANKRD13C-DT, MCTS1, DPYD, MRPL57, NPRL3, LIG1, FBXW11, EMC4, FAM149B1,
COX5B, MMP21, NDC80, ADAM28, GTF2F2, CEP57L1, BUD31, MCM8, LIMA1, KLHL26, NUP188, BOD1L1, OIP5, MAK16, CCNB2, KLHL9, HOMEZ, ATP2A2, OPHN1, COQ5, MXRA5, NDUFA1, CELF1, AGGF1, HERPUD2,
PCCA, ACER3, DDOST, HMGA1, NUDT7, CYFIP1, ATP8B2, CPLANE1, BRCA1, EIF2AK1, CIBAR1-DT, PIGH, OGFOD2, DNAL1, CEP89, PBX2, MRPS7, VPS50, BCRP3, LOC642846, SLC75A1, PCGF1, CES2, MAP3K7, CCDC136,
ZBED11, NUDT17, COPB2, PLAC9, CIBAR1, MAP3K12, PLA2G3, HSPB6, DCAKD, ALG11, FRY, PLD3, MIR4251, FUT4, CD46, NDUFB8, CD177, CETN4P, NOC3L, CABCOCO1, LOC100507156, GALNT11, CLN5, NUP58, ERCC6L,
PCDH7, DNA2, DTWD1, MYO6, EFTUD2, SPMIP3, MSRA, DDX54, GOLGB1, DHRS3, DDX59, NUSAP1, GFER, MIOS, CRY1, LACTB, ANKK1, PDZK1, LINC00612, BTN2A1, KIAA1614, NAIF1, ANXA7, NUDT22, PIGM,
CIT, DISP1, GARIN5A, EMB, PEX19, BCAS2, NME7, DHX30, LYRM4, MCRIP1, LYL1, LINC00028, PCNP, MIR4767, CENPW, EPHB3, MCMBP, SIRAL1, KIF21A, BORA, KIAA0753, ARFIP1, CEP126, CDK17, FAM161B,
HAT1, MZT1, MIR4469, HSF1, LOC644145, LOC100288842, ARCN1, IKBKB, COX14, HYAL3, CBX3, MRPL41, C12orf60, CNEP1R1, EEF1AKMT1, COQ8B, HPX, PFN2, DCPS, MTMR8, TIMM29, KHDC1, AKAP10, CHD8, CARD8,
GOLGA1, MYBL1, METTL4, BTK, MIR3659, CLN3, ECI2, BCKDHB, ARPC4, KCNH7, ATF6B, H2BC26, HCG11, LINC02913, HRAS, CFAP418, GOLGA5, RTL8A, NEURL3, GSR, ANAPC15, C11orf65, PAPSS1, DDX19A, AUP1,
EXOSC3, DPEP3, CEP20, KCTD20, APTX, NEIL3, FAM201A, DIS3L2, BPTF, MPI, CAMLG, CYB5B, EXPH5, CLDN12, NPAT, EZH2, ASAP2, PGAM5, BCL7C, HELQ, CENPP, MCCC2, BNIP1, CTDSPL, NCOA7,
H4C9, PIGG, NIT1, KDM2A, GYS1, ODF2L, LPP, CCDC148, KLHL5, COPB1, GRAMD4, ASCC1, CYP2F1, AS3MT, CCDC127, WASHC5, CAPN5, H2AC20, MKRN2, NFKB1, MIR374A, CPLX3, FAM177B, GALT, FANCD2,
DUSP3, ERC2, CYRIB, CAP1, ADAMTSL1, HEXA, ANGEL1, CLUL1, MAP1LC3B2, LRRC23, ARL2-SNX15, GINM1, KPNA3, MAFF, ARHGAP24, ALDH4A1, ARIH1, IGF2BP3, CFAP263, HACL1, MYO3B, HECTD2, OGG1, KRTCAP3, NTNG1,
KARS1, NUP160, ABCB7, PIAS4, MIDEAS, RTRAF, FASTKD2, FANCG, GPN1, TMEM267, BMPR2, MARCHF3, LINC01465, EPB41L4A, FGD6, ANKRD6, NDUFA10, PHC3, DAP3, HSD17B7, CNPY2, OTUD6B, GCA, H2AC6, CDK11A,
PHTF2, LOC284023, MINDY3, CAPZA1, NEDD4, FGF14-IT1, ERCC4, NDUFA11, AZI2, DCLRE1A, LOC100288974, CPNE1, CEP19, MIR4691, HAUS2, FBXO8, DPP8, CDC37L1, ATG4A, FBF1, NUP93, LINC00526, LPGAT1, LNPEP, INTS12,
ERICH6, FAM50B, PDCD4, KDM4D, FBXO30, LRFN4, EIF4G2, KIF7, CDHR3, MX2, RAMAC, NDUFB7, KCTD11, GLT8D1, EMBP1, NEK2, ARID5B, NUDCD2, LUZP1, ATP6V0A1, MTFR2, MFNG, RUSF1, LDAH, OXSR1,
PDE12, MDH2, BST2, COPS8, CNOT8, ANKRD26, DRAM1, GFOD2, INTS5, HECTD3, DAGLB, MRE11, NBR2, LOC643387, FAM76B, CCDC71L, ELP6, CHRNB2, ALG6, PLIN2, ADGRF5, CENATAC, CD2BP2, DRG2, LOC151174,
FEZ2, FRMD6-AS1, SGF29, FAM151B, LRIF1, ARB2A, NRBP1, ACSM5, GRID2, CEP85L, LOC652276, PLK5, NPLOC4, GDI1, EVC2, LPCAT4, MAST2, NAV1, CASP7, BRMS1L, TOGARAM1, GOLM2, UTP25, CENPK, HTRA2,
MRPL2, DRG1, LPIN3, CLDN6, CST9L, OTUD5, LSM14A, PIK3R3, SAMTOR, AKR1B1, CST9, HMMR, LENG1, MBIP, C22orf39, GDAP1, NME3, HDGFL3, GOSR2, CASTOR2, CASC15, KDM5D, GSTT1, CLPX, MFSD11,
NUDT16L2P, NUDT6, G3BP1, ALKBH4, PAM, LETMD1, INTS8, ANKRD12, AKAP9, HMGA2, MED23, DOLK, DCUN1D5, MOSPD2, FKBP15, BLMH, LMF2, DNM3, ATG101, BORCS7-ASMT, ABHD10, ERCC6L2, CHUK, CISD2, GRB10,
DDX41, ASB7, NDUFB11, KATNIP, TMEM131L, MAD2L2, GABRA6, COPZ1, NOL9, KLHL4, PIH1D2, METAP1D, DTD2, INTS4, ASH1L, INKA2, FAM216A, COBLL1, PAG1, KPNA6, LAMB2, ACER2, NRSN2, CFP, MRPL12,
EMD, NUDT12, NAA20, DMRTA1, GSTM4, IPPK, D2HGDH, ABCB10, C1orf226, GAPVD1, ITM2A, LOC100129917, LARP1B, C5orf24, HABP4, CROT, CDH10, FBXL13, DUSP12, KBTBD4, CMTM8, ECSIT, FAF2, LIPG, PIGB,
GNA14, MIR3184, H4C3, NME6, GRAMD1A, EGR1, N4BP2L2, NDUFAF1, PER2, CEP135, NDUFA5, FANCB, AMMECR1L, HEATR1, MED12, NLRX1, KANK2, MAP3K14, COCH, CAAP1, DCP1B, COQ6, ERLIN2, LOC731424, IFITM10,
CEP170B, AXDND1, CALML4, LIMS1, ANKHD1-EIF4EBP3, KCP, CXCL3, HEATR5A, HARBI1, MYPOP, NELFA, CDK5RAP2, FDXACB1, PVALEF, OSCP1, ATMIN, HMCN1, GPC2, HDHD2, LRRC57, LOC646862, DNM1, PIGN, KLHL42, FHIT,
EPM2A, FPGT-TNNI3K, CENPU, MTG2, BCLAF1, LPCAT3, COX10, CRIPT, CSRP2, IL4, KDM5A, CDPF1, COG8, N4BP2, AFF3, PFDN2, DPY30, MIR4726, FIRRM, ITPR3, ARF6, HSD17B14, CREBL2, GTF2H3, NSMCE2,
C19orf53, E2F8, ARHGAP11A, LRRC4C, FBXW12, NIPBL, ADCK5, CCT6A2P, CPSF3, MOCS2, PLK4, ARFIP2, CHRAC1, ESYT2, ASB6, NAV2-AS4, ERCC6L2-AS1, PFDN4, GALK2, BBS4, FBXL9P, NKAPD1, LOC100289230, MVB12B, EIF2AK2,
DZANK1, HGS, CRLS1, GABRA3, FAM13B, CDKN2AIP, AHSA1, DIMT1, LDLRAD1, NAA80, PARD6A, EPC1, ATP5MC1, HOXC10, NSRP1, NCAPH2, PLK3, CLIP1, CSTF2T, TWNK, BIN2, CHST6, NDUFS8, MINDY4, MIR329-2,
INTS11, MRPS35, NGDN, EFCAB13, EIF2AK4, NCOA3, ARFGAP2, COG3, MIR4803, LRR1, H2BC4, ACTR10, MIR4651, ADGRG3, LGALSL, ETF1, PLCG1, AP1G2, CDC26, TMEM94, HSPA13, PIGX, LSM14B, DROSHA, AKR1A1,
MIPEP, C1orf74, MED6, CCDC142, LOC646999, NAA30, E2F6, ESR2, CCDC87, PFKL, EIF5B, CDCA3, C1RL-AS1, ERMARD, ITPR2, KIF18B, CDA, CTDP1, LOC339529, CCR4, PLCD1, PLEKHA8, ING4, ATG2B, NOL11,
COA1, CT62, CASC2, LYPLA2, HAUS3, PKIA, CHIC1, LOC391322, CSNK1G3, H2AC17, LAMTOR4, EIF1AD, PBK, MCEE, DNAH12, ODR4, PHTF1, KMT2A, C19orf25, LRRC40, COA6, PCSK4, AGFG1, NEU4, CCNH,
SNORD138, LINS1, INPP5F, B3GALNT2, C19orf47, PDHX, CHTF18, DNAJC19, NSL1, NKX3-2, MEAF6, APEH, CBX2, BORCS7, B3GALT6, LOXL3, PJA2, MIR378D1, HACE1, ITPR1, HBEGF, EIF4G3, OXA1L, NSUN2, KIAA1586,
HNRNPH2, MRPL4, ANTKMT, AKAP7, HSPE1, COX20, EIF3J, MMS22L, F2RL1, DUSP28, CFL2, GXYLT1, GAPT, CCDC28B, ERO1A, LHFPL1, PLAUR, MAX, INPP5J, JAKMIP3, FAM86HP, CCNB1, MANBA, LRRC1, CREB3,
NOP10, BCR, ITGB1BP1, DDX20, C1GALT1C1, EPHB4, HGC6.3, MTERF2, MATN3, KDM6A, CCT7, SPOUT1, NUP214, INTS9, C1D, FAM227B, METAP2, LHFPL6, COL11A1, SERTM2, NUP107, EPB41L5, LOC100272217, DNAAF9, CHST3,
CCNT2, PCDHAC2, EMC2, GSTCD, LOC285593, LAMA1, FBXL12, FLAD1, GIPC1, CDH23, L3MBTL2, DNAJA3, CARF, CD9, COXFA4, CCDC167, CFAP52, HTT, MCM3, PCDH8, GPR63, FOXO3, HMGN2, NABP1, MTIF3,
ITGA1, ALKBH6, GBE1, LOC100128398, CCDC163, EXOSC5, LTN1, LOC100288069, ABCF2, ASAH2B, LIN7C, ALG3, HTATSF1, CHRNA5, MIR548Z, PGBD4, PELI2, LTBP1, ABL1, MED13L, CEP44, KLHL8, AIFM1, LATS1, COQ3,
ELMO3, EP400P1, PEBP1, MIR181C, CCDC191, MRPL13, HMGN4, MUS81, MARF1, LOC93622, ARIH2OS, FEZF2, MYBBP1A, NUBP1, CENPV, DHRS11, KCTD16, DBF4B, IKZF2, ETFB, ISG20L2, IFT140, PIK3R2, LTB4R2, GAS1,
GHR, BNIPL, ELP5, ADO, MIR3692, BCKDHA, DPP9, PIBF1, CNST, MTRFR, CTBP2, MIR585, DTYMK, EAF1, MAP4K2, ASXL1, C16orf95, MTHFS, EXOSC9, DSTYK, ECD, LRRC58, INTS15, NSD1, AGBL3,
ESRRA, PLCB2, MIR484, DGKE, PIK3CA, ARMCX3, IL5RA, COL7A1, AMZ2, CCDC117, IFT22, BRWD3, CCDC77, ADSS2, JPX, GPBP1, NDUFA2, LOC148709, MPP1, LCMT1, HIGD2B, TEDC2, ARMC6, NARF, CPOX,
MICU3, OSBPL6, HYI, GNS, ASIC1, ANKRD18A, KDM4C, LINGO1, CCS, AP1B1P1, CCDC177, MSANTD4, ORC5, COMMD8
